GO term: synaptic transmission, glutamatergic
Species: Caenorhabditis elegans
Database: Gene Ontology annotations
Description: The vesicular release of glutamate from a presynapse, across a chemical synapse, the subsequent activation of glutamate receptors at the postsynapse of a target cell (neuron, muscle, or secretory cell) and the effects of this activation on the postsynaptic membrane potential and ionic composition of the postsynaptic cytosol. This process encompasses both spontaneous and evoked release of neurotransmitter and all parts of synaptic vesicle exocytosis. Evoked transmission starts with the arrival of an action potential at the presynapse.
Identifier: GO:0035249
Synonyms: glutamatergic synaptic transmission
Parent terms: is a chemical synaptic transmission
Aspect: biological process
Evidence codes: IBA biological aspect of ancestor; IDA direct assay; IMP mutant phenotype

Genes annotated directly (2):
- eat-4 (Major facilitator superfamily (MFS) profile domain-containing protein;putative vesicular glutamate transporter eat-4): involved in, IMP PMID:9870947; IBA
- glr-1 (Glutamate receptor 1): involved in, IDA PMID:22958824; IBA

Genes annotated directly: involved in, IBA (10):
- nmr-2 (Ionotropic glutamate receptor C-terminal domain-containing protein;PBPe domain-containing protein)
- glr-2 (Glutamate receptor 2)
- vglu-2 (Major facilitator superfamily (MFS) profile domain-containing protein)
- glr-5 (GLutamate Receptor family (AMPA))
- glr-6 (Glutamate receptor ionotropic, kainate 2;Ionotropic glutamate receptor C-terminal domain-containing protein)
- unc-13 (Phorbol ester/diacylglycerol-binding protein unc-13;Protein kinase C)
- glr-7 (GLutamate Receptor family (AMPA))
- glr-3 (Glutamate receptor ionotropic, kainate glr-3)
- glr-4 (GLutamate Receptor family (AMPA))
- vglu-3 (putative vesicular glutamate transporter vglu-3)
